Organism: Gallus gallus
Source: Gene Ontology annotations
Aspect: biological process
Evidence codes: IEA electronic annotation

Genes annotated directly (1):
- TAS1R3 (taste 1 receptor member 3): involved in, IEA

GO term: detection of chemical stimulus involved in sensory perception of sweet taste
The series of events required for a sweet taste stimulus to be received and converted to a molecular signal.
Identifier: GO:0001582
Synonyms: perception of sweet taste, detection of chemical stimulus; perception of sweet taste, sensory transduction of chemical stimulus; sensory detection of chemical stimulus during perception of sweet taste; sensory detection of sweet taste; sensory transduction of chemical stimulus during perception of sweet taste; sensory transduction of sweet taste
Parent terms: is a detection of chemical stimulus involved in sensory perception of taste; part of sensory perception of sweet taste
